Structure: MSaa
Species: Caenorhabditis elegans
Database: WormBase anatomy annotations
Description: embryonic cell
Identifier: WBbt:0006699
Parent terms: is a embryonic cell

Genes expressed here (20):
- ceh-51 (Homeobox protein ceh-51): WBPaper00034727
- egl-18 (Putative transcription factor egl-18): WBPaper00004833
- egl-27 (Egg-laying defective protein 27;GATA-type domain-containing protein): WBPaper00040986
- elt-6 (Transcription factor elt-6): WBPaper00004833
- F38C2.7 (C3H1-type domain-containing protein): WBPaper00040986
- gsr-1 (Glutathione reductase, mitochondrial): WBPaper00049591
- hlh-1 (Myoblast determination protein 1 homolog): WBPaper00001358; WBPaper00031983
- hlh-25 (Helix-loop-helix protein 25): WBPaper00025235
- hlh-27 (BHLH domain-containing protein): WBPaper00025235
- inx-3 (Innexin-3): WBPaper00005835
- med-1 (GATA-type domain-containing protein): WBPaper00004636
- mes-3 (Polycomb protein mes-3): WBPaper00005019
- mrg-1 (Mortality factor related protein 1): WBPaper00028985
- ngn-1 (Helix-loop-helix protein ngn-1): WBPaper00059537
- nhr-2 (Nuclear hormone receptor family member nhr-2): WBPaper00040986; WBPaper00002779
- plp-1 (Transcriptional activator plp-1): WBPaper00032400
- ref-1 (Regulator of fusion ref-1): WBPaper00040986
- scc-1 (Sister chromatid cohesion protein 1): WBPaper00005937
- sun-1 (Sun domain-containing protein 1): WBPaper00006526
- unc-40 (Netrin receptor unc-40): WBPaper00002571

Genes expressed here: WBPaper00024645 (8):
nit-1, sdz-1, sdz-31, sdz-33, sdz-36, sdz-38, sdz-4, tbx-35
